Organism: Homo sapiens
Source: Enrichr library CellMarker Augmented 2021
Set type: marker genes of a cell type
Resource: http://biocc.hrbmu.edu.cn/CellMarker/

Genes (99):
RHOH, IGKV3-20, BTLA, PTPRCAP, CD52, MAP4K1, RASAL3, CLEC17A, IGLC3, TTC24, P2RY10, NCF4, CD79B, IGHG1, PNOC, SELL, TLR10, CCR7, CD72, IGLC2, IGLV6-57, IGKC, FCMR, IGHV3-23, IGHV4-59,
STAP1, CYTIP, TMC8, NAPSB, VPREB3, CD19, IGHV1-2, TRAF3IP3, IGHG3, BLK, IGLL5, ACAP1, LTA, NCF1C, SP140, IGHG2, IGKV3-11, IGLV1-47, IGLV4-69, GPR174, CEACAM21, IGLC1, IGHV1OR15-1, TBC1D10C, IGKV4-1,
CD79A, ARHGAP9, IGKV2-30, JCHAIN, ICAM3, CD48, IGHA1, IGHV1-69-2, MS4A1, NCF1B, PAX5, IGHV5-78, P2RY8, SLAMF1, ITGB7, NCF1, SLAMF6, SASH3, CORO1A, CD37, MYO1G, NCR3, TAGAP, IGLV1-44, IGHV3-33,
HCST, TRAC, IGHV4-34, SIT1, IGHD, CXorf65, NKG7, TBX21, ARHGAP30, ITGAL, GPSM3, GRAP, TCL1A, CXCR3, MZB1, IGHM, WAS, S1PR4, IGHV5-51, LTB, FCER2, IGLV3-1, CD27, IL2RG

Set: B cell:Thyroid
